Organism: Mus musculus
Source: miEAA, miRTarBase mature

microRNAs (8):
- mmu-miR-129-1-3p
- mmu-miR-344e-3p
- mmu-miR-324-3p
- mmu-miR-129-2-3p
- mmu-miR-344d-3p
- mmu-miR-410-3p
- mmu-miR-219a-5p
- mmu-miR-20b-5p

microRNA set: Zfp148
